Transcription factor: ZNF580 (zinc finger protein 580)
Species: Homo sapiens
Database: ChEA3 tissue library, adipose
Content: genes co-expressed with the factor in samples of this tissue

Co-expressed genes (300):
DNAJC4 PTH1R OSBPL7 AKAP8L DBP CLASRP ZBTB48 SPTBN4 MAP2K7 TESK1 AMT BLOC1S3 PEX39 COXFA4L2 MRPL55 RAB11B WIZ MED15 PRR14 MXD3 FOXP4 MED16 FLT3LG HEXD RSAD1
CYB5R3 SLC35C1 MLXIPL GDI1 KRI1 KIFC2 FHOD1 RXRB SDR39U1 RNF208 RTL8A UCKL1 GLI4 HSPB1 PTMS TMEM259 FRS3 YIPF3 DVL3 ZNF358 ZSWIM9 TMEM175 MDFI TBC1D17 MADCAM1
CCDC92 LIME1 RING1 AC005077.14 PCIF1 PNPLA2 ZNF865 KRT8P12 RTL8C SNORC SNRNP70 IDUA FAM193B GPAA1 FIZ1 SH2B1 INPP5E YBX2 PIGZ STAP2 SAMD5 PLA2G6 DTYMK FHIP2B ZDHHC8
PLPPR3 FHIP1B PRAG1 UBXN6 TEKT3 NPEPL1 ABCC10 SAMD10 PSMD9 RHOT2 CCS VWA5B2 EPHA10 CCDC154 RP11-87C12.2 MINK1 CDK2AP2 CDK11B NPDC1 RCOR2 ZFTRAF1 PPDPF ANXA2P2 HNRNPA1P4 FTH1P10
EIF1P3 IFITM5 OR4K8P MYO3A PRPF38AP2 RP11-420K14.9 SOD3 PCDHB5 HDAC10 ZMIZ2 PIGFP2 RFNG SLC2A4RG ACTBP8 MAFA GET4 RP11-20I23.1 OCEL1 CH17-184J24.1 C1orf35 SUFU SCNN1A PNMA1 TOR1B FRG1EP
SPSB3 SF3A2 F8A1 SETD1B HSF4 XXBAC-B562F10.11 RP4-583P15.15 CYB5R2 PAXX NHERF2 CENPT STPG3 PON3 ATAT1 QTRT1 EHD2 GGA1 CTD-3006G17.2 YJEFN3 MAU2 OGDH MOSPD3 ATG4B ASPHD2 LCAT
NSUN5P2 PCED1A FBXL6 TMUB2 ZNF80 MATCAP1 ATP5F1D CDK10 CTD-3105H18.18 C1QTNF4 PYCARD LZTR1 AHSP GRINA ANKUB1 RP11-480I12.9 WASH2P RP11-603J24.9 DNM2 TNK2 SAP25 ARHGAP33 CDC37 PALM TMEM143
SCNN1D RGMA CAPNS1 SIX5 SLC26A10P PIDD1 RNPEPL1 AKT1S1 CKB MZF1 VPS28 ATF6B RAB4B LOC440461 SYVN1 TMUB1 NOXA1 ASIC3 GNPTG RRAS RP11-561B11.2 SH3GLB2 DECR2 ABHD17A TCEA2
FBXO44 TCF7L1 WWP2 C6orf136 MAP3K12 PRICKLE4 RP11-231C14.4 FKBP2 EGFL8 POLR2L PIGQ NME4 SYCE1L SLC25A35 ZFPL1 ZNF257 BRICD5 TELO2 CPLX1 OR5BK1P INO80E LRCH4 FAM229A MTATP6P1 IGSF8
COL11A2 CYGB CLEC3B SEPTIN1 ARAF ZNF362 KCNMB3 ARL2 VIPR1 WASH3P MYCL CST3 MAPRE3 ZNF692 RBM42 CRELD1 RGS11 SRRT DMPK FOXS1 LBX2 RANBP3 PNKP BGLAP RAD9A
MIB2 EXD3 BRD9 ZNF687 ZNF99 C1orf159 TAF1C ZNF335 TRIR ARMH3 TCTA WFS1 ACD TRIP10 RP4-791C19.1 SIGIRR CDC42EP1 MGRN1 FAM234A CCDC124 RGS12 OGFOD3 TSPAN4 UBALD1 KAT2A
ZGLP1 SPPL2B CHERP FAAP20 PTOV1 GIPC1 RITA1 SHFL AKAP17A LZTS2 TINAGL1 FAM156B ACTMAP ARRDC1 TUBG2 INF2 MBD6 GTPBP6 DXO MED25 KMT5C POLR2E NOVA2 RNF167 ANKZF1
